negative regulation of non-canonical Wnt signaling pathway
Homo sapiens, Gene Ontology annotations

Any process that stops, prevents, or reduces the frequency, rate or extent of non-canonical Wnt signaling pathway.

Identifier: GO:2000051
Synonyms: negative regulation of beta-catenin-independent Wnt receptor signaling pathway; negative regulation of non-canonical Wnt receptor signaling pathway; negative regulation of non-canonical Wnt receptor signalling pathway; negative regulation of non-canonical Wnt-activated signaling pathway
Parent terms: is a negative regulation of Wnt signaling pathway; is a regulation of non-canonical Wnt signaling pathway
Regulates: negatively regulates non-canonical Wnt signaling pathway
Aspect: biological process
Evidence codes: IBA biological aspect of ancestor; IEA electronic annotation; IMP mutant phenotype; ISS sequence or structural similarity

Genes annotated directly (4):
- RNF213 (ring finger protein 213): involved in, IMP PMID:26766444; IBA
- SFRP4 (secreted frizzled related protein 4): involved in, ISS; IEA
- SFRP5 (secreted frizzled related protein 5): involved in, IMP (part of digestive tract morphogenesis) PMID:18981481
- ZNRF3 (zinc and ring finger 3): involved in, IMP PMID:22575959
